Gene list: HP_LIMITED_KNEE_EXTENSION
Species: Homo sapiens
Database: MSigDB 2026.2.Hs, Human Phenotype Ontology
Description: Limited knee extension. Reduced ability to extend (straighten) the knee joint. []
Exact source: HP:0003066

Members (26):
ADGRV1, ATP7A, COL9A3, CPA6, CSGALNACT1, DPYSL5, DYM, EZH2, FBN2, FGF13, GABRA1, GABRD, GABRG2, GPC6, GTPBP1, GTPBP2, HCN1, PCDH19, PRRT2, SCN1A, SCN1B, SCN2A, SCN9A, SLC13A1, SLC32A1,
STX1B
